Organism: Homo sapiens
Source: Harmonizome
Protein domains predicted for gene products based on sequence similarity to known domain signatures

Myeloperoxidase: MPO
N-chimaerin: CHN1, CHN2
5-hydroxytryptamine 3 receptor: HTR3A, HTR3B
Thyroglobulin: TG
Reticulocalbin-1: RCN1
Tropomodulin-3: TMOD3
Lactalbumin: LALBA
Coronin 1A: CORO1A
Twinfilin: TWF1, TWF2
Paraoxonase2: PON2, PON3
SWAP/Surp: CHERP, SF3A1, SFSWAP, SUGP1, SUGP2, U2SURP
FAM229 protein: FAM229A, FAM229B
Claudin-15: CLDN15
Ladinin 1: LAD1
Nesprin-1: SYNE1
rRNA-processing arch domain: SKIC2, MTREX
Elongation factor 4: GUF1
Claudin-8: CLDN8
Neurabin-2: PPP1R9B
Ninjurin: NINJ1, NINJ2
Syncoilin: SYNC
Otoferlin: OTOF
Transgelin-2: TAGLN2
Protein FAM26D: CALHM4
Dystroglycan: DAG1
Fibromodulin: FMOD
Coronin 7: CORO7
Protein XRP2: RP2
Protein Spire: SPIRE1, SPIRE2
Neurofibromin: NF1

Collection: InterPro Predicted Protein Domain Annotations
